Gene list: aphakia
Species: Mus musculus (genes given as human orthologs)
Database: Harmonizome dataset MPO Gene-Phenotype Associations
Description: absence of the crystalline lens of the eye (Mammalian Phenotype Ontology, MP_0003078)
Link: http://www.informatics.jax.org/searches/Phat.cgi?id=MP:0003078
Set type: phenotype
Association: gene-phenotype associations from phenotyping studies of knockout mice
Measurement: association by various assays depending on phenotype

Genes (19):
ATF4, NDST1, PYGO2, FAT1, PITX3, LHX2, NCAPH, NAT1, OTX2, MAB21L2, MAB21L1, GRIP1, ALKBH1, TCF7L1, PPP1R13L, ZNRF3, BMP7, PAX6, ADAM17
